# mononuclear cell differentiation

Organism: Rattus norvegicus
Source: Gene Ontology annotations
Aspect: biological process
Further genes annotated only to more specific terms: 391
Evidence codes: IEA electronic annotation; IEP expression pattern

The process in which a relatively unspecialized cell acquires the specialized features of a mononuclear cell.

Genes annotated directly (7):
- Axl (Axl receptor tyrosine kinase): involved in, IEA
- Calcr (calcitonin receptor): involved in, IEP PMID:23110133
- Csf1r (colony stimulating factor 1 receptor): involved in, IEP PMID:23110133
- Ctsk (cathepsin K): involved in, IEP PMID:23110133
- Dcstamp (dendrocyte expressed seven transmembrane protein): involved in, IEP PMID:23110133
- Fos (Fos proto-oncogene, AP-1 transcription factor subunit): involved in, IEP PMID:23110133
- Nfatc1 (nuclear factor of activated T-cells 1): involved in, IEP PMID:23110133

Identifier: GO:1903131
Parent terms: is a leukocyte differentiation
Child terms with annotated genes: lymphocyte differentiation (315); monocyte differentiation (18); macrophage differentiation (50); dendritic cell differentiation (45)
